Organism: Caenorhabditis elegans
Source: Alliance of Genome Resources curated wild-type expression

Genes expressed here (30):
- arl-13 (ADP-ribosylation factor-like protein 13B): (Nematoda Life Stage, in situ reporter) PMID:15314642
- arl-6 (ADP-ribosylation factor-like protein 6): (Nematoda Life Stage, in situ reporter) PMID:15314642
- atp-2 (ATP synthase subunit beta, mitochondrial): (Nematoda Life Stage, in situ reporter) PMID:15563610
- bbs-1 (BBSome complex member BBS1): (Nematoda Life Stage, in situ reporter) PMID:14520415
- bbs-2 (BBSome complex member bbs-2): (Nematoda Life Stage, in situ reporter) PMID:14520415
- bbs-5 (BBSome complex member bbs-5): (Nematoda Life Stage, in situ reporter) PMID:15137946
- bbs-8 (Tetratricopeptide repeat protein 8): (Nematoda Life Stage, in situ reporter) PMID:14520415
- che-13 (Intraflagellar transport protein che-13): (Nematoda Life Stage, in situ reporter) PMID:12651157
- che-2 (WD_REPEATS_REGION domain-containing protein): (Nematoda Life Stage, in situ reporter) PMID:10518500
- cwp-5 (Coexpressed With Polycystins): (Nematoda Life Stage, in situ reporter) PMID:20223935
- eat-20 (Abnormal pharyngeal pumping eat-20): (Nematoda Life Stage, immunohistochemistry) PMID:10655217
- eat-4 (Major facilitator superfamily (MFS) profile domain-containing protein;putative vesicular glutamate transporter eat-4): (Nematoda Life Stage, in situ reporter) PMID:33378642
- flp-6 (QQDSEVEREMM): (Nematoda Life Stage, in situ reporter) PMID:15081363
- gly-2 (Alpha-1,6-mannosylglycoprotein 6-beta-N-acetylglucosaminyltransferase): (Nematoda Life Stage, in situ reporter) PMID:11937505
- ida-1 (Receptor-type tyrosine-protein phosphatase-like ida-1): (Nematoda Life Stage, in situ reporter) PMID:11086294
- ins-2 (putative insulin-like peptide beta-type 2): (Nematoda Life Stage, in situ reporter) PMID:11274053
- ldb-1 (LIM domain-binding protein 1;LIM interaction domain-containing protein): (Nematoda Life Stage, in situ reporter) PMID:10993673
- lov-1 (Location of vulva defective 1): (Nematoda Life Stage, in situ reporter) PMID:15563610; (Nematoda Life Stage, in situ reporter) PMID:10517638
- mab-20 (Semaphorin-2A): (Nematoda Life Stage, in situ reporter) PMID:10648234
- mab-21 (Protein male abnormal 21): (Nematoda Life Stage, in situ reporter) PMID:11500979
- mab-3 (Protein male abnormal 3): (Nematoda Life Stage, in situ reporter) PMID:11003845
- mec-6 (Mechanosensory abnormality protein 6): (Nematoda Life Stage, in situ reporter) PMID:12478294
- nphp-1 (Nephrocystin-1-like protein): (Nematoda Life Stage, in situ reporter) PMID:15817158
- nphp-4 (uncharacterized protein): (Nematoda Life Stage, in situ reporter) PMID:15817158
- osm-12 (BBSome complex member bbs-7): (Nematoda Life Stage, in situ reporter) PMID:14520415
- osm-5 (Intraflagellar transport protein 88 homolog): (Nematoda Life Stage, immunohistochemistry) PMID:11290289; (Nematoda Life Stage, in situ reporter) PMID:11290289
- pkd-2 (Polycystin-2): (Nematoda Life Stage, in situ reporter) PMID:10517638; (Nematoda Life Stage, in situ reporter) PMID:15753033; 3 more
- sop-3 (Mediator complex subunit 1;Mediator of RNA polymerase II transcription subunit 1.1): (Nematoda Life Stage, in situ reporter) PMID:11171401
- stam-1 (Signal transducing adapter molecule 1): (Nematoda Life Stage, in situ reporter) PMID:17581863
- unc-130 (Forkhead box protein unc-130): (Nematoda Life Stage, in situ reporter) PMID:11018016

Structure: R6BL
Post-embryonic cell of pedigree V6L.pppppapa, male sensory rays, neuron, not darkly staining nor open to outside.
Identifier: WBbt:0004014
Synonyms: V6L.pppppapa
Parent terms: is a post-embryonic cell; is a R6B; part of ray 6 left
